Organism: Homo sapiens
Source: Gene Ontology annotations
Aspect: biological process
Evidence codes: IDA direct assay; IMP mutant phenotype

Genes annotated directly (2):
- GOPC (golgi associated PDZ and coiled-coil motif containing): involved in, IMP PMID:11707463
- TCAF2 (TRPM8 channel associated factor 2): involved in, IDA PMID:25559186

GO term: negative regulation of anion channel activity
Any process that stops, prevents, or reduces the frequency, rate, or extent of the anion channel activity.
Identifier: GO:0010360
Parent terms: is a negative regulation of ion transmembrane transporter activity; is a negative regulation of anion transmembrane transport
